GO term: U4atac snRNP
Species: Sus scrofa
Database: Gene Ontology annotations
Description: A ribonucleoprotein complex that contains small nuclear RNA U4atac, a heptameric ring of Sm proteins, as well as several proteins that are unique to the U4atac snRNP, most of which remain associated with the U4atac snRNA both while the U4atac snRNP is free or assembled into the U4atac/U6atac complex or into a series of spliceosomal complexes.
Identifier: GO:0005690
Synonyms: snRNP U4atac
Parent terms: is a spliceosomal snRNP complex
Aspect: cellular component
Evidence codes: IEA electronic annotation

Genes annotated directly (1):
- PRPF31 (pre-mRNA processing factor 31): part of, IEA
